Organism: Nakaseomyces glabratus CBS 138
Source: Gene Ontology annotations
Aspect: biological process
Evidence codes: IEA electronic annotation

Genes annotated directly (2):
- CAGL0K06699g: acts upstream of or within, IEA
- RIM15 (protein kinase RIM15): acts upstream of or within, IEA

GO term: regulation of mitotic cytokinesis, division site positioning
Any process that modulates the frequency, rate or extent of mitotic cytokinesis, division site positioning.
Identifier: GO:1902472
Synonyms: regulation of mitotic cytokinesis, site selection
Parent terms: is a regulation of mitotic cytokinetic process; is a regulation of cytokinesis, site selection
Regulates: regulates mitotic cytokinesis, division site positioning
